Transcription factor: ZNF75A (zinc finger protein 75A)
Species: Homo sapiens
Database: ChEA3 tissue library, all tissues
Content: genes co-expressed with the factor in samples of this tissue

Co-expressed genes (300):
ADCY9, FCGR2A, HES7, CCNL1, SCAND3, TMEM107, WDR74, CDC5L, CTC1, TAF1D, CSKMT, ATP5MC3, EIF4A2, RABGGTB, NOP56, HINT3, BLTP3A, GLRX5, SNHG32, SIAE, NDUFS7, RNY4P13, ZNF638, UBAP2, PTCH2,
S1PR3, PHB2, NPM1P14, H2BC14, CCL1, FSD2, DACT3, H2AC21, H3C7, H4C1, RBM20, WDR31, BICC1, TRMT44, H2BC3, OCSTAMP, H4C2, OR7E21P, RP11-701H24.9, OR11G1P, CCAR1, ALOX12P1, OR4A19P, OR4A4P, OR7E23P,
OR2AD1P, RP11-719L21.1, OR4A47, CTC-559E9.12, OR7E18P, FAM47C, RP11-205M3.1, PDLIM1P1, OR7E158P, GS1-388B5.1, SETSIP, GNL3, OR7E31P, DHX9P1, RBMX, OR2W5, OR7E46P, EIF2S2P5, OR7E43P, LRFN2, VDAC1P3, MAPK9, SLC36A3, GNPTAB, OR7E106P,
DPP9, SERPINB10, DDX39B, H2AC8, OR7E111P, OR7E109P, ARGFXP1, OR1N2, GPR135, FAM124B, VDAC1P2, H2AC7, OR7E24, H2BC10, C19orf48P, MICA, EIF2S2P2, OR7E47P, CEACAM20, SHANK1, NPM1P17, KCNA3, H2AC4, RP11-613M10.9, PAQR5,
LGR6, DAPL1, KCNB1, KCNMB4, RP11-1109M24.7, LAMTOR5P1, GH1, GCOM1, CTB-52I2.4, CCDC150P1, ATP5F1CP1, HNRNPA3P4, RAB12, NAIF1, NWD2, SLC38A6, H3C1, TM4SF19-DYNLT2B, RP3-369A17.6, HLX, MTRNR2L3, CCL7, TNXA, OTUD3, H2AC17,
H3C12, H3C3, EIF4A1, H4C5, H4C16, AC004386.4, ST13P13, ALG14, H2AC14, C12orf57, EEF1A1P6, RP3-449O17.1, DLEC1, EDC4, FAM20A, FARP1, SAMD13, SNX18P12, RP11-140L24.4, TIFA, RP11-667F9.1, ZNF354B, MIGA1, MTHFD2P1, RNASE10,
FASTKD4, SACK1A, H2BC15, H4C13, L34079.2, RP11-514O12.4, DCUN1D3, GGA1, H3C11, AC069368.3, CHST5, KCNK1, ADGRE1, ADCY4, FTH1P2, PLA2G5, PLEKHJ1, SLC18A1, H2AC11, RPL23A, XYLT2, H4C6, RP1-34B20.21, VXN, H3C2,
SLC31A2, NOP58, GBP1P1, GPR85, CPAMD8, NBPF2P, TMC5, H2BC4, KRT31, FAM135B, AC006509.7, H2BC11, H2AC13, KRT8P24, U91328.2, HNRNPUL2-BSCL2, SULT1A1, KB-1027C11.4, GPR132, UNC93B6, H2AC12, ATP6V0D2, RBM14-RBM4, DKC1, UBAP2L,
BFSP2, H3C8, TTI2, APLNR, FAM169BP, OR7E13P, DNM1P47, FJX1, H2BC7, FAM3A, H1-2, IRAK2, SLC2A3P1, YIPF4, RAD51L3-RFFL, H3C10, RANBP1, CH17-212P11.4, POLR3A, RASD2, H1-5, NRSN1, AL365273.1, SETP5, RHOQP3,
AP000295.9, PPP1R26P4, STK3, H2AC19, ZNF277, KCNJ2, GLI1, GFOD1, RP11-113I24.1, LIN28B, HMMR, H2BC8, H1-3, SLC24A4, SENP2, SNHG33, CTD-2319I12.10, AC024560.3, RNASEH2B, ACTRT3, C3orf62, TPSAB1, PDGFA, RP11-175P19.2, RP11-668G10.2,
PGBD4, NPHP3-ACAD11, AC096579.13, PTENP1, DNAJB5P1, GPR37L1, H2BP1, RP11-302B13.5, ARGFX, FGF8, H4C8, RP11-1217F2.9, FKRP, ACOX1, RP11-231P20.2, PFKFB4, RPL17, RP11-345J4.3, WDR13, PLCD4, FTH1P10, RP11-713C19.2, ZNF66, C11orf42, COA5,
H2BC9, PLAG1, RPL32, USF1, RBBP8P1, KRT8P31, PCDHGA1, ZBTB4, PRICKLE3, ERICH3, ZNF546, KCNJ3, RP11-356C4.6, FCAR, EML2, UBTFL9, BTN3A2, KLLN, TRPS1, CTD-2060C23.1, FBLN7, TLR6, CCDC134, CTD-2207O23.12, MYL12BP2
